cellular response to pH (GO:0071467)
Rattus norvegicus, miEAA, GO Annotations indirect mature

microRNAs (1):
rno-miR-1-3p
